PD217482
Homo sapiens, Probes & Drugs

Targets (5):
- CA1 (carbonic anhydrase 1): biochemical pActivity 8.01
- CA12 (carbonic anhydrase 12): biochemical pActivity 8.6
- CA2 (carbonic anhydrase 2): biochemical pActivity 8.05
- CA9 (carbonic anhydrase 9): biochemical pActivity 8.15
- MTCA1: biochemical pActivity 6.31
